# Chronic interstitial cystitis

Organism: Homo sapiens
Source: DisGeNET, all sources
Class: Disease or Syndrome

Score 0.3 or more (3):
- CXCL10 (C-X-C motif chemokine ligand 10)
- CXCL9 (C-X-C motif chemokine ligand 9)
- CXCL11 (C-X-C motif chemokine ligand 11)

Score below 0.1, mostly text-mined (61):
NGF, UPK3A, IL4, TP53, VEGFA, FZD8, ASIC1, ADRA1D, ADRB2, ADRB3, AKT1, AOAH, TSPO, CAMP, MS4A1, CDKN3, CHRM3, CRH, CTNNB1, ELAVL2, ESR2, CXCR3, IL4R, IL6, CXCL8,
INPP5D, KCNQ1, MIF, PECAM1, POMC, PPARG, SCN9A, CCL22, SHBG, SNAI2, TAC1, TNF, TNFAIP6, TRPM2, TYRP1, WNT11, MKNK1, TNFSF14, SELENBP1, CLDN2, TBPL1, MFN2, P3H4, UPK1A, MGLL,
TPSD1, CD274, TRPV2, KRT20, CCHCR1, DLL4, IL33, FFAR4, MIR132, MIR139, MIR214

UMLS: C0600040
